# positive regulation of protein catabolic process in the vacuole

Organism: Sus scrofa
Source: Gene Ontology annotations
Aspect: biological process
Evidence codes: IEA electronic annotation

Any process that activates or increases the frequency, rate or extent of protein catabolic process in the vacuole.

Genes annotated directly (1):
- CD81 (CD81 molecule): involved in, IEA

Further genes annotated to more specific terms (3):
- LAPTM5 (lysosomal protein transmembrane 5)
- LRP2 (LDL receptor related protein 2)
- MARCHF2 (membrane associated ring-CH-type finger 2)

Identifier: GO:1904352
Synonyms: up regulation of protein catabolic process in the vacuole; up-regulation of protein catabolic process in the vacuole; upregulation of protein catabolic process in the vacuole
Parent terms: is a positive regulation of protein catabolic process; is a regulation of protein catabolic process in the vacuole
Regulates: positively regulates protein catabolic process in the vacuole
Child terms with annotated genes: positive regulation of lysosomal protein catabolic process (3)
